sodium-dependent self proteolysis
Mus musculus, Gene Ontology annotations

The sodium-dependent hydrolysis of proteins into smaller polypeptides and/or amino acids by cleavage of their own peptide bonds.

Identifier: GO:1990091
Parent terms: is a self proteolysis
Aspect: biological process
Evidence codes: ISO sequence orthology

Genes annotated directly (1):
- Capn3 (calpain 3): involved in, ISO
